GO term: protein-arginine omega-N monomethyltransferase activity
Species: Xenopus laevis
Database: Gene Ontology annotations
Description: Catalysis of the addition of a methyl group to either of the unmethylated terminal nitrogen atoms (also called omega nitrogen) in peptidyl-arginine to form an omega-N-G-monomethylated arginine residue. The reaction is S-adenosyl-L-methionine + [protein]-L-arginine = S-adenosyl-L-homocysteine + [protein]-Nomega-methyl-L-arginine.
Identifier: GO:0035241
Synonyms: protein arginine omega-N monomethylase activity
Parent terms: is a protein-arginine N-methyltransferase activity
Aspect: molecular function
Evidence codes: IEA electronic annotation; ISS sequence or structural similarity

Genes annotated directly (4):
- prmt7.L (protein arginine methyltransferase 7 L homeolog): enables, IEA
- prmt1.S (protein arginine methyltransferase 1 S homeolog): enables, ISS; IEA
- prmt6.S (protein arginine methyltransferase 6 S homeolog): enables, ISS
- prmt1.L (protein arginine methyltransferase 1 L homeolog): enables, ISS; IEA
